# chenodeoxycholic acid binding

Organism: Macaca mulatta
Source: Gene Ontology annotations
Aspect: molecular function
Evidence codes: IEA electronic annotation

Binding to chenodeoxycholic acid.

Genes annotated directly (1):
- NR1H4 (nuclear receptor subfamily 1 group H member 4): enables, IEA

Identifier: GO:1902122
Synonyms: CDCA binding
Parent terms: is a steroid binding; is a bile acid binding
